RNA phosphodiester bond hydrolysis
Mus musculus, miEAA, miRPathDB GO Biological process mature

microRNAs (4):
mmu-miR-1a-3p mmu-miR-206-3p mmu-miR-222-3p mmu-miR-33-5p
